Organism: Sus scrofa
Source: Gene Ontology annotations
Aspect: biological process
Evidence codes: IEA electronic annotation

Genes annotated directly (1):
- SLC43A1 (solute carrier family 43 member 1): involved in, IEA

GO term: isoleucine transport
The directed movement of isoleucine, (2R*,3R*)-2-amino-3-methylpentanoic acid, into, out of or within a cell, or between cells, by means of some agent such as a transporter or pore.
Identifier: GO:0015818
Parent terms: is a branched-chain amino acid transport; is a neutral amino acid transport
